Organism: Homo sapiens
Source: Enrichr library Rummagene signatures
Set type: gene sets mined from supplementary tables of open-access papers
Resource: https://rummagene.com/

Labelled down (772):
GTF2H2C_2, SLF2, CAVIN4, EPHB2, HAND1, PPA1, CCDC30, GRK1, VWA5A, OTUD4, GTF2H2, DAG1, TMEM44, REG4, UCHL1, GPX4, MKKS, FBXW8, ZNF235, IP6K3, GIGYF2, PICALM, ARF5, KCNK16, NDUFS6,
SPNS3, PGLYRP4, ACTL6A, DISC1, POLR3D, POGZ, MRPL51, G3BP2, SLC17A7, STC2, WDR70, SLC16A3, SLA2, TIMD4, PRMT3, SKAP1, TMEM177, TMEM132A, HP, EID2B, IL1RAP, SLC35E2A, MAZ, RDH13, VCL,
TCEANC, EFNB1, HPR, APEX2, APOD, WDR87, GNAZ, INO80E, DPP8, ST6GALNAC6, GPBAR1, OR4A5, EGR2, C1QTNF1, CHRM2, TNXA, FBRS, CAMKK2, ASB2, EVI5L, RUNX3, TPD52, ORMDL1, TENT4B, IFNA1,
ZNF324B, GASK1A, MTUS2, ATP6V0A4, MIDN, GAMT, TRIM34, CCT3, DNAJB5, TBCCD1, TRIM2, HTATIP2, SLC22A17, OR6K2, RARRES1, SULT1A2, PLB1, YTHDF2, MAD1L1, SPRR2D, BCAR1, ANTXR1, MYL6, ROR1, GGT6,
CSF2RA, SPRR2F, CCDC170, NPEPPS, INSL3, HYAL1, CATSPERB, IGFN1, COL3A1, VRK2, RAB14, NYAP1, IGFALS, SYNPO2, GPR155, ADSS1, SERPINA1, IFNA17, CNTLN, TMEM230, NFKBIA, AMDHD2, BTC, IFNA13, ACTN1,
DEDD2, JPT1, TUFT1, P2RY2, OGG1, TUBB6, SLC25A29, NUP62, PSMC6, PRRT1, CD93, ADORA2B, ALLC, COL4A3, E2F3, NFIA, OR9G1, CKB, PRR5L, NIPBL, TAPBP, SERPINB8, PEBP1, PFKFB3, BLVRB,
KRT8, ARHGAP8, TSPAN4, RELT, HTR7, CACNA1S, RPS8, FGF13, IL15RA, SC5D, PDLIM5, UBAP1, STAP2, KLF10, GCK, FBLN1, FOSB, CXCL3, PSMC5, TRAPPC5, CHP2, LAPTM4B, LOXL2, RSPH10B, COL18A1,
SLC29A4, BCLAF3, UQCRHL, ATP1A1, SPINT2, ZNF324, CNGA1, PLBD2, NECTIN2, GRIPAP1, ACHE, PNMA8A, CLDN4, IFNA4, HNRNPL, AHNAK, CDON, SMAGP, TNXB, RAB6B, ATP8B3, C2CD4C, OR7A10, LRRC61, NHSL3,
MRPL4, SAR1B, HELB, PCBP4, DNAJC12, LYPLA1, STAC, AGRN, ADAMTS1, COL5A3, MORN4, EHHADH, NR1I2, QRICH1, CTSB, ATP11C, DYRK2, OSMR, ABCC4, ARID4A, CSNK2A3, RPS24, SNUPN, NEK6, GLTPD2,
LYSET, NEXN, IFNA21, ZNF334, ZNF580, EGFR, SNX6, PRND, STOM, OR4A8, FAM124A, FHIP2A, SLCO1C1, FTH1P19, FASTKD4, PILRB, OR7A17, GFRA1, P4HTM, STXBP5, KCNK5, IFNA5, TKFC, NIPAL3, SBNO1,
POLR3C, CCDC9B, ATG4A, ACP5, CXCL1, TOX2, ABCC10, TPBG, PABIR3, SLC35E2B, PGRMC2, PORCN, SYNJ1, PSMA6, TPD52L1, POLE3, GLIPR1, PEG10, GNG13, HERPUD1, ATG9A, SULT1C2, KRT20, CPT1B, PDP1,
PTCD3, C2CD4A, ATP6V1H, ZDHHC13, SYTL4, TDRP, NLE1, CD248, EGFL7, RNF41, BIN1, AQP8, RRAD, BORCS6, PON2, FXYD3, ULBP2, EFHC1, PTPN20, SRMS, FPGS, LGALS7, CCN1, HNRNPK, FOXI2,
RPL32, NDUFS5, TRPM2, SLC23A3, ADM, MMP2, STING1, MTHFSD, RASSF7, SLC7A6, SHISA6, KLF8, TGFB1I1, PCNP, MYD88, LY6G6F, GPSM1, KCTD1, SLC10A3, BTBD3, TRAPPC10, MPRIP, MEOX2, ATOSB, AQP1,
COL4A1, PSME4, IFNA2, CUL4B, FZR1, WNT2B, PTOV1, SPRR2G, METTL26, CTIF, SCO2, RPS21, FTHL17, SEC14L1, STUB1, BOK, MARVELD3, KCNAB1, TACC1, EPN2, ADAR, CDKN2C, RUFY2, SLFNL1, KANSL3,
ZPLD1, FOXC1, NINJ1, CDR2L, NLGN4Y, SULT1A1, ATP5ME, GTF2H2C, FAHD1, RIBC1, EHBP1, CSNK2A1, RSPH10B2, CYS1, CXCL2, ALS2CL, RAB9B, ANKRD50, OR5AS1, MT1X, CUL7, CYTL1, SCAND1, SRI, ADAM9,
SLC36A3, CD24, MIMS1, ZNF629, PRNP, TMIGD1, NRG1, GREB1, TPCN1, EDN2, LCOR, CD164L2, GABRB3, SETDB1, UBA3, DIPK1B, CAPN5, SWT1, SYT13, COMTD1, PAFAH1B3, MANBAL, GPR108, F2RL1, UBA1,
PDX1, GRN, SPN, ATP5PD, STOX1, CAPRIN1, CBFA2T2, SYBU, SLC24A4, DEF8, S100A16, RNPS1, SSX2IP, IRX2, RABGAP1L, FBXO32, SP1, EME2, RAB18, TNFSF11, PDHA2, KRT86, ZNF385B, JDP2, ERLIN1,
OR5D18, CDK10, SCOC, SPP1, RPL4, SNORC, H3-5, RAB5C, OAS2, ARHGEF1, MAFK, ELP1, FKBPL, LIG4, TTLL10, GABRG2, PPP6R3, ULBP3, CNTRL, RBFOX2, ABTB3, GIT1, B4GALNT2, SLIRP, HRH2,
RETNLB, SOD3, ADRB2, MYH13, SLC6A20, SH2B1, MICAL3, AIF1L, MYH9, LRRC10B, CSRP2, ITGB1, PBX3, CMIP, LGMN, SUCLA2, MT2A, SKIC3, XRCC5, GJC1, BPGM, ARPC2, FAIM, RPAP3, GK2,
FOLR1, CHN2, GFI1, ADAMTS15, IFNA7, CCN5, CD46, SLC35B3, TMEM132D, UBE2C, PPP2R1B, DOK4, ASRGL1, MFAP2, NEIL2, MARK3, SMIM29, NAXE, NGEF, ISLR2, ETF1, HAVCR1, SMARCA4, RPS10, PIGT,
RPS13, SIX3, CER1, RAD51, YIPF4, SLC25A11, HDAC9, SPRR2A, PRRT2, CHD3, SDF2L1, CLIC1, WDR83, DYNC2LI1, MED9, TEX35, BCAP29, FHL2, DCBLD2, TIPARP, STMN1, ZFHX3, MEST, NDRG4, IFNA16,
CLU, FNDC3B, PLAGL1, KRT7, TINF2, OR1M1, MROH1, ACTB, PRPS2, CCDC85B, TEX11, PER1, PRPS1L1, PRPH, CRH, AURKC, DMBT1, RBBP5, TMEM263, CPNE1, IFNA10, GSDME, TAC3, EPHA10, FMNL3,
LY6H, LSS, JAK1, BST2, NLGN4X, KBTBD11, DEFB119, SPATS2L, RAI2, PTCH2, TBC1D10A, RTL9, CASP2, KRT75, ASPA, NFKBIB, RBM28, NKAIN2, MUC1, CRIP2, HNRNPA2B1, ATXN10, CHD5, KIAA0319, UQCRH,
IRAG1, SETD6, TKT, MGST1, ULBP1, RNF38, HDHD5, USP20, TMEM253, GNE, SPHK1, CYBC1, KIFC3, MYH2, RBM24, HHIP, IFNA14, PLCB4, KREMEN2, ARPC3, FGFR4, GCAT, GLRX2, CDYL, EIF2AK2,
SACK1H, FOLR2, TAGLN, IL27RA, PCDHB7, TBX22, DYSF, IFTAP, SPRR2B, SULT1A3, SNU13, SST, FAM3C, ART4, RASD1, SLC25A22, ETS1, PDZK1IP1, FOLR3, NFKBIZ, PODXL, CHADL, SPRR2E, EDNRA, MPDU1,
ZFAND5, CBX6, TUBB3, LGALS7B, STRIP1, DLG4, RETREG2, APTX, EFCAB5, SENP8, PRDM2, NCOR2, RNF14, VAX2, PEX5, FGFR1, CCDC178, CCNE2, KEAP1, TMEM219, ETFA, DIPK2B, LMTK3, TMCO1, PARP16,
PRSS23, TSPYL4, AIRE, TNF, SF3B5, ADRA1A, FADS2, SUMO1, ZAN, SYNGR1, MCAM, RBP4, USP8, SRSF7, ZSCAN18, PLXNB2, SIPA1, IFNA8, PABPC4, TOM1L1, TCEAL1, POU5F1, TAF12, KCTD6, MESD,
KCNN4, SULT1A4, PARVG, USP31, GUCY1A1, SZT2, PRR5, INKA1, OTOA, SSPN, FABP9, ANXA11, ISM2, ACTR3, KRT19, EPHX4, TSLIG3B, INPP4A, DCAF11, MYLK, ARRB1, BRD9, KRT33A, TRIM36, PAM,
ZNF3, CDC7, HSF4, FAU, FXYD4, CORO2A, ATP13A2, PPP2CB, SUOX, IFNA6, ZBTB26, POU5F1B, PCLO, GIPC1, EDF1, CDKN1A, RNF213, H3-3A, SNX10, REG3G, REN, TMPRSS2, MTPAP, CDKL5, ZMAT5,
AZIN1, DEDD, NDUFV1, TPM1, TLR2, CADM3, NGDN, COQ9, FCAMR, ILDR2, NME4, RXRA, TSSC4, INTS12, SMAD1, ADD2, CTBP2, ZNF8, MTHFD2L, ANAPC11, SLC43A3, PYGO2, CD80, RALYL, MYOD1,
CDKN2D, SPRED1, SLC16A2, PHOSPHO1, PHLDB2, TOP2B, NFATC2IP, PES1, HINFP, DEFA5, EFNB2, ZHX1, GSTT1, DEK, PFKFB2, LAMC1, OSGEPL1, YWHAH, WIPF2, XRCC4, SF1, C1QBP

Gene list: PMC5325354-oncotarget-07-63166-s006.xls-regression Vs Normal down-Unnamed 6
Study: PMC5325354
